Organism: Homo sapiens
Source: Enrichr library Rummagene signatures
Set type: gene sets mined from supplementary tables of open-access papers
Resource: https://rummagene.com/

Labelled down (19):
BTG2, CCN1, CCN2, CCNA2, CENPE, CENPU, DDB2, DDIT4, EGR1, FCGBP, HMOX1, IL6, KIF11, KIF20A, PAPPA, PPP1R3C, PTGS2, SPATA18, TOP2A

Set: PMC7010678-41598 2020 Article 59163.nxml--Down-regulated By 6 mGy H And 20 mGy H
Study: PMC7010678
